BBS7 (Homo sapiens): relations recorded in curated interaction databases

BBS7 interacts with ACY1 (IntAct) [PMID 18000879]; ALDOB (IntAct/BioGRID) [PMID 18000879]; ALMS1 (IntAct/BioGRID) [PMID 28514442, 33961781]; ARL6 (IntAct) [PMID 22139371]; ATG16L1 (BioGRID) [PMID 37689310]; BBIP1 (IntAct) [PMID 22500027]; BBS1 (IntAct/DIP/BioGRID) [PMID 17574030, 20080638, 22500027, 27173435, 28514442, 33961781]; BBS10 (IntAct/DIP/BioGRID) [PMID 20080638, 22500027, 28514442, 33961781]; BBS12 (IntAct/DIP/BioGRID) [PMID 20080638, 22500027, 28514442, 33961781]; BBS2 (IntAct/DIP/BioGRID) [PMID 17574030, 20080638, 22500027, 27173435, 28514442, 29039417 and 1 more]; BBS4 (IntAct/DIP/BioGRID) [PMID 17574030, 19081074, 20080638, 22500027, 27173435, 28514442 and 1 more]; BBS5 (IntAct/DIP/BioGRID) [PMID 17574030, 20080638, 22500027, 27173435, 28514442, 33961781]; BBS9 (IntAct/DIP/BioGRID) [PMID 17574030, 20080638, 22500027, 27173435, 28514442, 33961781]; C2CD3 (IntAct) [PMID 24997988]; C5orf34 (IntAct/BioGRID) [PMID 28514442, 33961781]; CAMSAP3 (IntAct/BioGRID) [PMID 28514442, 33961781]; CCDC28B (IntAct/DIP) [PMID 16327777]; CCDC8 (BioGRID) [PMID 24711643]; CCDC88A (IntAct/BioGRID) [PMID 28514442]; CCT2 (IntAct/DIP) [PMID 20080638, 22500027]; CCT3 (IntAct/DIP) [PMID 20080638]; CCT4 (IntAct/DIP) [PMID 20080638]; CCT5 (DIP) [PMID 20080638]; CCT8 (DIP) [PMID 20080638]; CEP164 (IntAct/BioGRID) [PMID 28514442, 33961781].
BBS7 interacts with CEP290 (IntAct) [PMID 25552655]; CLEC16A (BioGRID) [PMID 36538041]; CLUAP1 (IntAct/BioGRID) [PMID 27173435, 29615496]; CNKSR3 (IntAct/BioGRID) [PMID 28514442, 33961781]; DDX39A (BioGRID) [PMID 26186194]; DHX35 (BioGRID) [PMID 33961781]; DNAJA2 (BioGRID) [PMID 33957083]; DNAJB2 (BioGRID) [PMID 33957083]; DNAJB3 (BioGRID) [PMID 33957083]; DNAJC11 (BioGRID) [PMID 33957083]; DNAJC7 (BioGRID) [PMID 33957083]; DSCC1 (BioGRID) [PMID 26186194]; ERF (BioGRID) [PMID 33961781]; EXOC7 (IntAct) [PMID 18000879]; FAM83D (IntAct/BioGRID) [PMID 28514442, 33961781]; FBXL4 (IntAct/BioGRID) [PMID 28514442]; FHOD1 (IntAct/BioGRID) [PMID 18000879]; FLOT1 (IntAct) [PMID 18000879]; GNL3L (IntAct/BioGRID) [PMID 28514442]; H1-3 (IntAct/BioGRID) [PMID 28514442, 33961781]; INTS6 (IntAct/BioGRID) [PMID 28514442, 33961781]; IQCB1 (IntAct) [PMID 25552655]; JUN (IntAct/BioGRID) [PMID 20195357]; KANK2 (IntAct/BioGRID) [PMID 28514442, 33961781]; KLHL14 (BioGRID) [PMID 33961781].
BBS7 interacts with KLK5 (BioGRID) [PMID 26186194]; KRT18 (IntAct/BioGRID) [PMID 18000879]; LAMTOR1 (BioGRID) [PMID 34079125]; LRRC27 (IntAct/BioGRID) [PMID 28514442, 33961781]; LZTFL1 (IntAct/BioGRID) [PMID 22072986, 26186194, 27173435, 28514442, 33961781]; MADD (IntAct/BioGRID) [PMID 28514442, 33961781]; MAP2K2 (BioGRID) [PMID 33961781]; MARCHF7 (IntAct/BioGRID) [PMID 28514442, 33961781]; MIOS (IntAct/BioGRID) [PMID 28514442, 33961781]; MKKS (IntAct/DIP) [PMID 20080638, 22500027]; MTMR6 (BioGRID) [PMID 27432908]; MTO1 (IntAct/BioGRID) [PMID 28514442, 33961781]; MYO1D (IntAct/BioGRID) [PMID 28514442]; NME3 (IntAct/BioGRID) [PMID 28514442, 33961781]; NR3C1 (BioGRID) [PMID 31182584]; NRBP1 (BioGRID) [PMID 33961781]; NUDC (IntAct) [PMID 25036637]; PAX2 (IntAct/BioGRID) [PMID 18000879]; PCM1 (IntAct) [PMID 17574030]; PEAK1 (IntAct/BioGRID) [PMID 28514442, 33961781]; PER1 (IntAct/BioGRID) [PMID 28514442]; PI4K2B (BioGRID) [PMID 33961781]; PLEKHO2 (BioGRID) [PMID 26186194]; PMS1 (IntAct/BioGRID) [PMID 28514442, 33961781]; PWP2 (IntAct/BioGRID) [PMID 28514442, 33961781].
BBS7 interacts with RFWD3 (IntAct/BioGRID) [PMID 28514442, 33961781]; RIPK4 (IntAct/BioGRID) [PMID 28514442, 33961781]; RPS24 (BioGRID) [PMID 34079125]; SCGN (IntAct/BioGRID) [PMID 26186194, 28514442, 33961781]; SH3PXD2B (BioGRID) [PMID 33961781]; SHKBP1 (BioGRID) [PMID 33961781]; SIMC1 (IntAct/BioGRID) [PMID 28514442, 33961781]; SMG8 (IntAct/BioGRID) [PMID 28514442, 33961781]; STIL (IntAct/BioGRID) [PMID 28514442, 33961781]; TARS3 (BioGRID) [PMID 33961781]; TASOR (IntAct/BioGRID) [PMID 28514442, 33961781]; TCP1 (IntAct/DIP) [PMID 20080638]; THBS3 (BioGRID) [PMID 26186194]; TP53 (BioGRID) [PMID 32807901]; TRIM37 (IntAct/BioGRID) [PMID 28514442]; TTC21A (IntAct/BioGRID) [PMID 27173435]; TTC8 (IntAct/DIP/BioGRID) [PMID 17574030, 20080638, 22500027, 27173435, 28514442, 33961781]; USP54 (IntAct/BioGRID) [PMID 28514442, 33961781]; WDR36 (IntAct/BioGRID) [PMID 28514442]; WHAMMP3 (BioGRID) [PMID 33961781]; WIPI2 (IntAct/BioGRID) [PMID 28514442, 33961781]; ZNF518A (IntAct/BioGRID) [PMID 28514442, 33961781]; ZNF655 (IntAct/BioGRID) [PMID 28514442, 33961781]; ZNHIT2 (BioGRID) [PMID 33961781]; ZYX (BioGRID) [PMID 34079125].
BBS7 is in a complex with BBIP1 (IntAct/CORUM) [PMID 14681455, 17574030, 19081074, 19549489, 20080638, 22500027 and 2 more]; BBS1 (IntAct/CORUM) [PMID 14681455, 17574030, 19081074, 19549489, 20080638, 22500027 and 2 more]; BBS10 (CORUM) [PMID 20080638]; BBS12 (CORUM) [PMID 20080638]; BBS2 (IntAct/CORUM) [PMID 14681455, 17574030, 19081074, 19549489, 20080638, 22500027 and 2 more]; BBS4 (IntAct/CORUM) [PMID 14681455, 17574030, 19081074, 19549489, 20080638, 22500027 and 2 more]; BBS5 (IntAct/CORUM) [PMID 14681455, 17574030, 19081074, 19549489, 20080638, 22500027 and 2 more]; BBS9 (IntAct/CORUM) [PMID 14681455, 17574030, 19081074, 19549489, 20080638, 22500027 and 2 more]; CCT2 (CORUM) [PMID 20080638]; CCT3 (CORUM) [PMID 20080638]; CCT4 (CORUM) [PMID 20080638]; CCT5 (CORUM) [PMID 20080638]; CCT8 (CORUM) [PMID 20080638]; MKKS (CORUM) [PMID 20080638]; TCP1 (CORUM) [PMID 20080638]; TTC8 (IntAct/CORUM) [PMID 14681455, 17574030, 19081074, 19549489, 20080638, 22500027 and 2 more].